# MP_ABNORMAL_GLOMERULAR_CAPSULE_VISCERAL_LAYER_MORPHOLOGY

Organism: Mus musculus
Source: MSigDB 2026.2.Mm, Mammalian Phenotype Ontology

any structural anomaly of the inner layer of the glomerular capsule surrounding the capillary endothelial cells and composed of highly specialized epithelial cells (podocytes) that are separated by filtration slits; the visceral layer is separated from the outer parietal layer by the urinary space (also known as the Bowman's or capsular space)

Members (72):
Actn4, Adipoq, Ampd2, Arfip2, Arhgdia, Bbs10, Bcl2, C3, Ccni, Ccr2, Cd151, Cd2ap, Cd55, Clec2h, Clic5, Col17a1, Col18a1, Col4a1, Col4a3, Col4a4, Col4a5, Crim1, Ddr1, Emcn, Fas,
Fat1, Fbln1, Foxc2, Gdnf, Gne, Gprc5a, Grm1, Gstk1, Gt(ROSA)26Sor, Hprt1, Itga1, Itga3, Itsn2, Kcnma1, Kirrel1, Lama5, Lamb2, Lep, Lepr, Lmx1b, Lrrc55, Mafb, Magi2, Mpv17, Myh9,
Myo1e, Myo9a, Naglu, Notch2, Nphs1, Nphs2, Pdgfrb, Pdss2, Pex13, Pik3c2a, Podxl, Ppt1, Ptpro, Rhpn1, Rrm2b, Sgpl1, Stox1, Tal1, Tcf21, Tnfaip2, Wt1, Wtip

Exact source: MP:0011497
